GO term: regulation of glycoprotein biosynthetic process
Species: Canis lupus familiaris
Database: Gene Ontology annotations
Description: Any process that modulates the rate, frequency, or extent of the chemical reactions and pathways resulting in the formation of a glycoprotein, a protein that contains covalently bound glycose (i.e. monosaccharide) residues; the glycose occurs most commonly as oligosaccharide or fairly small polysaccharide but occasionally as monosaccharide.
Identifier: GO:0010559
Parent terms: is a regulation of macromolecule biosynthetic process; is a regulation of glycoprotein metabolic process
Regulates: regulates glycoprotein biosynthetic process
Child terms with annotated genes: positive regulation of glycoprotein biosynthetic process (5); negative regulation of glycoprotein biosynthetic process (5); regulation of amyloid precursor protein biosynthetic process (8); regulation of protein O-linked glycosylation (4)
Aspect: biological process
Evidence codes: IBA biological aspect of ancestor; IEA electronic annotation

Genes annotated directly (2):
- GATA1 (GATA binding protein 1): involved in, IEA
- SREBF2 (sterol regulatory element binding transcription factor 2): involved in, IBA

Further genes annotated to more specific terms (14):
- RAMP1 (receptor activity modifying protein 1)
- TM9SF2 (transmembrane 9 superfamily member 2)
- NECAB1 (N-terminal EF-hand calcium binding protein 1)
- ACOT8 (acyl-CoA thioesterase 8)
- NECAB3 (N-terminal EF-hand calcium binding protein 3)
- PXYLP1 (2-phosphoxylose phosphatase 1)
- CTNNB1 (catenin beta 1)
- ADAM10 (ADAM metallopeptidase domain 10)
- TCF7L2 (transcription factor 7 like 2)
- BACE2 (beta-secretase 2)
- NECAB2 (N-terminal EF-hand calcium binding protein 2)
- RECK (reversion inducing cysteine rich protein with kazal motifs)
- ITM2C (integral membrane protein 2C)
- ITM2B (integral membrane protein 2B)
